cardiac jelly development (GO:1905072)
Danio rerio, FishEnrichr library GO Biological Process GeneRIF Predicted zscore

Set type: genes predicted for the term from their co-expression with genes already linked to it

Genes (108):
- actn2b (actinin, alpha 2b)
- adgra2 (adhesion G protein-coupled receptor A2)
- amotl2a (angiomotin like 2a)
- bmp10 (bone morphogenetic protein 10)
- boc (BOC cell adhesion associated, oncogene regulated)
- cav1 (caveolin 1)
- ccdc80 (coiled-coil domain containing 80)
- cdh2 (cadherin 2, type 1, N-cadherin (neuronal))
- cdh5 (cadherin 5)
- cdon (cell adhesion associated, oncogene regulated)
- col12a1a (collagen, type XII, alpha 1a)
- col12a1b (collagen, type XII, alpha 1b)
- col18a1a (collagen type XVIII alpha 1 chain a)
- creb3l2 (cAMP responsive element binding protein 3 like 2)
- crip2 (cysteine rich protein 2)
- dusp6 (dual specificity phosphatase 6)
- ednraa (endothelin receptor type Aa)
- egfl7 (EGF like domain multiple 7)
- eng (endoglin)
- ephb4a (eph receptor B4a)
- ephb4b (eph receptor B4b)
- esama (endothelial cell adhesion molecule a)
- fermt2 (FERM domain containing kindlin 2)
- fgf3 (fibroblast growth factor 3)
- flt1 (fms related receptor tyrosine kinase 1)
- foxc1a (forkhead box C1a)
- foxc1b (forkhead box C1b)
- frem1b (Fras1 related extracellular matrix 1b)
- fzd2 (frizzled class receptor 2)
- gas6 (growth arrest specific 6)
- gata4 (GATA binding protein 4)
- gata5 (GATA binding protein 5)
- gata6 (GATA binding protein 6)
- gna12a (G protein subunit alpha 12a)
- gpc4 (glypican 4)
- heg1 (heart development protein with EGF like domains 1)
- hmcn2 (hemicentin 2)
- hspb7 (heat shock protein family B (small) member 7)
- hspg2 (heparan sulfate proteoglycan 2)
- igf2b (insulin like growth factor 2b)
- igf2bp1 (insulin like growth factor 2 mRNA binding protein 1)
- il6st (interleukin 6 cytokine family signal transduce)
- ism1 (isthmin 1)
- itga5 (integrin subunit alpha 5)
- itgb1a (integrin subunit beta 1a)
- jam3b (junctional adhesion molecule 3b)
- kank3 (KN motif and ankyrin repeat domains 3)
- kcnh6a (potassium voltage-gated channel subfamily H member 6a)
- kdr (kinase insert domain receptor (a type III receptor tyrosine kinase))
- kdrl (kinase insert domain receptor like)
- krt8 (keratin 8)
- lama1 (laminin subunit alpha 1)
- lamb1a (laminin subunit beta 1a)
- ldb3a (LIM domain binding 3a)
- lrp5 (low density lipoprotein receptor-related protein 5)
- lrrc39 (leucine rich repeat containing 39)
- ltbp3 (latent transforming growth factor beta binding protein 3)
- macf1a (microtubule actin crosslinking factor 1a)
- mcamb (melanoma cell adhesion molecule b)
- mef2ca (myocyte enhancer factor 2ca)
- mical2a (microtubule associated monooxygenase, calponin and LIM domain containing 2a)
- mmp15b (matrix metallopeptidase 15b)
- msna (moesin a)
- msrb3 (methionine sulfoxide reductase B3)
- myh10 (myosin, heavy chain 10, non-muscle)
- myo18ab (myosin XVIIIA b)
- myo1cb (myosin Ic, paralog b)
- myo1ea (myosin IEa)
- net1 (neuroepithelial cell transforming 1)
- nkx2-5 (NK2 homeobox 5)
- notch1b (notch receptor 1b)
- nppb (natriuretic peptide B)
- pard6gb (par-6 family cell polarity regulator gamma b)
- pdgfra (platelet-derived growth factor receptor, alpha polypeptide)
- pdgfrb (platelet-derived growth factor receptor, beta polypeptide)
- piezo1 (piezo type mechanosensitive ion channel component 1 (Er blood group))
- pkd2 (polycystic kidney disease 2)
- plod1a (procollagen-lysine, 2-oxoglutarate 5-dioxygenase 1a)
- popdc1 (popeye domain cAMP effector 1)
- popdc2 (popeye domain cAMP effector 2)
- ppp2r3a (protein phosphatase 2, regulatory subunit B'', alpha)
- prdm5 (PR domain containing 5)
- quob (quattro b)
- rnf207b (ring finger protein 207b)
- rock2a (rho-associated, coiled-coil containing protein kinase 2a)
- sdc2 (syndecan 2)
- slit3 (slit homolog 3 (Drosophila))
- smo (smoothened, frizzled class receptor)
- sox18 (SRY-box transcription factor 18)
- sox9a (SRY-box transcription factor 9a)
- stat3 (signal transducer and activator of transcription 3 (acute-phase response factor))
- tbx20 (T-box transcription factor 20)
- tbx5a (T-box transcription factor 5a)
- tcf3a (transcription factor 3a)
- tgfb2 (transforming growth factor, beta 2)
- tgfb3 (transforming growth factor, beta 3)
- tie1 (tyrosine kinase with immunoglobulin-like and EGF-like domains 1)
- tmem88a (transmembrane protein 88 a)
- tnnt2a (troponin T type 2a (cardiac))
- tpm4a (tropomyosin 4a)
- trpv4 (transient receptor potential cation channel, subfamily V, member 4)
- unc45b (unc-45 myosin chaperone B)
- vclb (vinculin b)
- vgll4b (vestigial-like family member 4b)
- wls (Wnt ligand secretion mediator)
- wnt5b (wingless-type MMTV integration site family, member 5b)
- wwtr1 (WW domain containing transcription regulator 1)
- yap1 (Yes1 associated transcriptional regulator)
